# SP7 (Sp7 transcription factor)

Organism: Homo sapiens
Source: ChEA3 tissue library, retina
Content: genes co-expressed with the factor in samples of this tissue

Co-expressed genes (300):
RP11-169K19.1, RP11-613F22.7, GAPDHP53, RPEP2, CTD-2117L12.3, RP11-388E23.4, OR5F2P, RP11-294L11.1, IGKV1D-33, BNIP3P35, IGLV2-33, RP11-72M10.2, OR51A2, OR4A46P, RP11-132M7.2, AL662852.1, AL929561.1, BX248413.1, CR388407.1, CR547123.1, CR933783.1, RP11-10L12.1, OR10X1, TXNP7, MAPRE1P3,
API5P2, OR8H2, PRKACG, RP11-1036E20.7, ARL2BPP7, RP3-455H14.1, AP000351.13, TAAR9, HMGB3P5, GPM6BP3, SOHLH1, OR4R2P, GS1-600G8.4, ADAM20P3, RP3-455E7.1, RP11-459O16.7, RP11-557C9.3, IGKJ3, FKBP4P2, SS18L2P2, CEACAM21, DEFB112, RP11-758I14.2, RP11-405F3.2, OR11H2,
RP11-568J23.7, RP5-964H19.4, HAUS4P1, SRRM1P2, TRAV15, RAB9BP1, ELK1P1, TRBV9, RP11-191A15.4, MTCYBP8, CTD-2282P23.1, VN1R66P, RPSAP62, RP11-95P2.4, FKBP4P8, RP11-178C3.7, LINC03052, RP11-576N17.4, VN1R7P, CSTP2, MTND1P33, IGHD3-16, RP11-192C21.3, OR7E5P, MTND3P5,
RP11-486M3.2, IGHV1OR15-9, DPH3P2, RP11-341A22.1, IGKV1OR2-2, CYP2A7P1, OR10H1, FABP12P1, OR5D14, RP11-483E23.7, KRTAP4-5, RP11-101K23.1, AC106883.1, IGHV3-63, OR2Q1P, ADAM6, RP11-395A23.1, SLC20A1P1, CTC-457E21.5, RP11-750I4.2, IGLV10-67, MTND6P12, RP11-152F13.10, OR5G1P, HDGFL1,
OR4K5, CTD-2314B22.2, OR5BN2P, RP11-483E23.9, UBE2V1P11, MTND3P17, RP11-560A7.1, ERVW-2, RP11-472E5.3, MIPEPP2, MRPL50P2, SDHCP1, OR7E46P, NPM1P11, OR10J1, RP11-298E10.1, RP11-471G13.2, AC013269.5, IGLL4P, REXO1L8P, RP11-32B5.2, TTC24, TAAR2, OR4C15, MTCO2P20,
KLF3P2, SLC9A3P2, SNRPGP6, RP11-453N3.7, RP5-937E21.1, AP000361.2, RP11-397G17.1, RP11-340M11.1, TRMT112P1, RP11-697E23.1, RP1-43O17.1, SNRPGP11, RP11-417L14.1, TPSD1, AC008850.3, B3GNT2P1, SOFU1, RP11-259P15.1, HNRNPA1P65, RP4-633H17.2, RP1-215K18.4, OR5H8, RP11-212J19.1, AC016561.1, RP11-955H22.2,
RP11-56P9.4, BNIP3P32, FRG2IP, HSPE1P14, RP11-293B7.1, POM121L8P, ADGRE3, RP4-742C19.12, AC007969.4, AWAT1, KRTAP13-1, GAPDHP15, BNIP3P41, AP000593.6, OR4F5, OR13F1, OR8U1, PDE4DIPP1, RP3-428A13.1, RP11-386M24.1, OR2S1P, OR10D3, SYNE4, AC019097.7, RP3-359N14.1,
CLDN25, MARK2P11, RP11-104C4.2, TSKS, ARL2BPP6, HSD3BP1, RP11-558F24.2, RP11-314A15.2, CTD-2353N24.1, RP11-393B14.2, CTD-2319I12.9, RP11-216M21.4, Z95114.7, CHRNA9, OR4A41P, GAPDHP27, SNRPGP12, OR7E105P, RP11-435I3.1, HMGB3P17, RPL31P33, DDX6P1, RP3-358H7.1, OR10H5, FSHB,
AKR1C6P, OR4X1, GPBAR1, RP11-88E18.1, ACTBP1, MRPS15P1, IGBP1P5, PRAMEF32P, RP13-644M16.3, ABCD1P3, RP11-149F8.4, IGKV1D-32, OR51A4, C19orf84, TSPY5P, REG3G, MTND2P14, OR10P1, GATA1, VN1R4, RP11-548K12.12, ASTL, IGKV5-2, HMGB3P27, RP11-477J21.2,
USP24P1, RPA2P2, DUX4L45, EEF1GP6, OR5D18, CTB-152G17.4, RNGTTP1, SOCS5P2, C11orf21, POLR3GP2, IGKV1OR22-1, MTND4LP22, NTF6A, RPS27P5, MYO5BP1, MMP13, NF1P6, TRIM64, HNRNPA1P71, GJA10, RP11-490D19.8, CTD-2160D9.1, OR10G1P, AC097499.2, KRT25,
GOLGA6L17P, RPSAP34, SPACA5, MTND4P31, RP5-836E8.1, RP1-241P17.7, RP11-322L17.1, AC007238.1, CDX2, BPIFB3, ATP8A2P3, DUSP5P2, RP11-568G20.2, CTD-2049O17.1, OR6P1, SPDYC, RP13-157F18.2, RP13-278H16.2, AC005094.2, RP11-365P13.6, IGKV1D-37, RP11-1072N2.2, RP11-266I3.7, MRPS18BP2, CCNB1IP1P3,
CYLC1, RP11-812E19.13, MAGEB18, TNFSF8, HSPD1P2, RP13-210D15.8, PRR9, MRRFP1, RP11-343B22.2, RP11-566K19.5, SLC2AXP1, SSX4, SSX4B, LARP7P4, MTCO3P22, IGLVIV-66-1, NF1P10, BTG4P1, AKR1B1P6, CTD-2561J22.1, SNAI1P1, IGKV2D-30, PRAMEF20, RP1-102E24.6, RP11-547M24.1
